ASRGL1
Homo sapiens, miEAA, miRTarBase mature

microRNAs (3):
hsa-miR-215-5p hsa-miR-192-5p hsa-miR-21-5p
